Organism: Homo sapiens
Source: CellMarker 2.0
Tissue: Bone marrow
Condition: normal

Marker genes (1):
- CDK6 (cyclin dependent kinase 6): experiment (PMID 32997960)

Cell type: Differentiating progenitor cell, Bone marrow
Papers: MYC Promotes Bone Marrow Stem Cell Dysfunction in Fanconi Anemia. Cell stem cell 2020 (PMID 32997960)
